GO term: negative regulation of cell-matrix adhesion
Species: Canis lupus familiaris
Database: Gene Ontology annotations
Description: Any process that stops, prevents, or reduces the rate or extent of cell adhesion to the extracellular matrix.
Identifier: GO:0001953
Synonyms: down regulation of cell-matrix adhesion; down-regulation of cell-matrix adhesion; downregulation of cell-matrix adhesion
Parent terms: is a regulation of cell-matrix adhesion; is a negative regulation of cell-substrate adhesion
Regulates: negatively regulates cell-matrix adhesion
Child terms with annotated genes: negative regulation of focal adhesion assembly (11); negative regulation of smooth muscle cell-matrix adhesion (1)
Aspect: biological process
Evidence codes: IBA biological aspect of ancestor; IEA electronic annotation; ISS sequence or structural similarity

Genes annotated directly (2):
- MYOC (myocilin): involved in, ISS; IEA
- PLET1 (placenta expressed transcript 1): involved in, IBA; IEA

Genes annotated directly: involved in, IEA (9):
SEMA3E JAG1 CASK AJAP1 RASA1 THBS1 HOXA7 NEXMIF ADAM15

Further genes annotated to more specific terms (12):
PTEN, CAPN2, FAM107A, DLC1, SERPINE1, CORO1C, RNF7, PHLDB2, CUL5, RCC2, ITGB1BP1, DMTN
